Organism: Mus musculus
Source: CellMarker 2.0
Tissue: Prefrontal cortex
Condition: normal

Marker genes (3):
- 9630013A20Rik (RIKEN cDNA 9630013A20 gene): experiment (PMID 35245111)
- Enpp6 (ectonucleotide pyrophosphatase/phosphodiesterase 6): experiment (PMID 35245111)
- Bmp4 (bone morphogenetic protein 4): experiment (PMID 31519873, 35245111)

Cell type: Newly formed oligodendrocyte, Prefrontal cortex
Papers: Cell type-specific transcriptional programs in mouse prefrontal cortex during adolescence and addiction. Nature communications 2019 (PMID 31519873) | Cell type-specific mechanism of Setd1a heterozygosity in schizophrenia pathogenesis. Science advances 2022 (PMID 35245111)
